Gene set: snrna
Species: Homo sapiens
Database: Harmonizome dataset GeneRIF Biological Term Annotations
Set type: biological term
Association: gene-biological term associations from literature-supported statements describing functions of genes
Measurement: association by literature curation

Genes (37):
YY1, RNU4ATAC, INTS4, PRPF8, SNAPC1, TAF15, RN7SK, CSNK2A1, HEXIM1, POLR2A, SNAPC4, RNU6-1, RNU4-1, SFPQ, CDK9, USPL1, NONO, RB1, SNRPB2, TP53, HMGA1, COIL, CCNT2, SECISBP2, SNRPA1,
GEMIN5, RNU2-1, HNRNPA1, KPNA2, SART3, HEXIM2, NEWENTRY, PTBP1, PRPF31, RNU1-1, RPAP2, CCNT1
